# primary ciliary dyskinesia 51

Organism: Danio rerio
Source: Alliance of Genome Resources disease annotations
Evidence codes: IEA electronic annotation

A primary ciliary dyskinesia characterized by male infertility with markedly reduced progressive motility and multiple morphologic abnormalities of the flagella, chronic rhinosinusitis and bronchitis, and recurrent upper and lower respiratory infections that has material basis in homozygous or compound heterozygous mutation in the BRWD1 gene on chromosome 21q22. Situs abnormalities have been reported.

Associated genes (1):
- brwd1 (bromodomain and WD repeat domain containing 1): implicated via orthology, IEA based on BRWD1 (Hsa)

Identifier: DOID:0070764
Synonyms: BRWD1-related condition; CILD51
Parent terms: is a autosomal recessive disease; is a primary ciliary dyskinesia
